Organism: Mus musculus
Source: miEAA, miRPathDB KEGG mature

microRNAs (28):
- mmu-miR-295-3p
- mmu-miR-148a-3p
- mmu-miR-181d-5p
- mmu-miR-122-5p
- mmu-miR-1960
- mmu-miR-294-3p
- mmu-miR-3475-3p
- mmu-miR-1224-5p
- mmu-miR-493-3p
- mmu-miR-181b-5p
- mmu-miR-3471
- mmu-miR-302d-3p
- mmu-miR-3106-5p
- mmu-miR-148b-3p
- mmu-miR-509-5p
- mmu-miR-302a-3p
- mmu-miR-302b-3p
- mmu-miR-291a-3p
- mmu-miR-181c-5p
- mmu-miR-5133
- mmu-miR-152-3p
- mmu-miR-126a-5p
- mmu-miR-5114
- mmu-miR-712-5p
- mmu-miR-3077-3p
- mmu-miR-3058-5p
- mmu-miR-1194
- mmu-miR-378a-3p

microRNA set: Cell adhesion molecules (CAMs)
